# coronal suture morphogenesis

Organism: Rattus norvegicus
Source: Gene Ontology annotations
Aspect: biological process
Evidence codes: ISO sequence orthology

The process in which the coronal suture is generated and organized.

Genes annotated directly (1):
- Fgfr2 (fibroblast growth factor receptor 2): acts upstream of or within, ISO

Identifier: GO:0060365
Parent terms: is a cranial suture morphogenesis
